IFNA7
Homo sapiens, Harmonizome dataset Pathway Commons Protein-Protein Interactions

interferon, alpha 7.  (NCBI Entrez Gene Database, 3444)

Link: http://www.ncbi.nlm.nih.gov/gene/3444
Set type: interacting protein
Association: protein-protein associations from low-throughput or high-throughput protein-protein interaction data
Measurement: association by data aggregation

Genes (9):
- PTPN1 (protein tyrosine phosphatase non-receptor type 1)
- PTPN6 (protein tyrosine phosphatase non-receptor type 6)
- SOCS3 (suppressor of cytokine signaling 3)
- STAT1 (signal transducer and activator of transcription 1)
- TYK2 (tyrosine kinase 2)
- JAK1 (Janus kinase 1)
- PTPN11 (protein tyrosine phosphatase non-receptor type 11)
- SOCS1 (suppressor of cytokine signaling 1)
- IFNAR1 (interferon alpha and beta receptor subunit 1)
